Gene set: GMP more3 genelist
Species: Homo sapiens
Database: Enrichr library Enrichr Users Contributed Lists 2020
Set type: gene lists contributed by users
Resource: https://maayanlab.cloud/Enrichr

Genes (373):
ENO3, FOXO3, BCAR1, CXCL10, CALM2, RAC1, IRF1, SMPD1, MAPK8, LDHA, ATP6V1D, GYS2, CXCL2, MAPK3, AKT1, F2R, TSC2, GNG4, KIT, RIPK3, BCL2L11, PDGFB, CDKN1B, CIITA, EFNA1,
SOCS1, PGF, PDGFC, FZD10, CD40, CASP7, MKNK1, GNG2, PPP3R1, COL6A3, PAK2, BCL2, HSPA1A, SPINT1, NFATC2, HLA-DQB2, ATP6V0D1, VAV2, IL6R, CXCL3, CDKN2A, CTNNB1, CSNK2A2, HLA-DRB3, IL1R1,
RUNX1T1, SHC4, ATM, DLL4, PRKAA1, CCNA1, VTN, MAP2K6, DLL1, WNT16, IFIT1B, GSTT2, HCLS1, COL9A2, PIK3R1, TXNRD2, E2F2, IL12A, LEF1, RBPJ, CXCL5, PLA2G4F, GNB5, COL4A6, CCND2,
RAC2, TNXB, HLA-DMB, MALT1, WNT1, DAXX, CREB3L4, TCF7, LAMB2, LAMA1, STK4, PIK3R2, TBP, VPS4A, EEA1, CAMK2B, EGR2, CCL5, LAMA2, CCND1, MAP2K2, C3, IL7R, CAMK2A, TNFAIP3,
PTEN, COL6A2, PPP1R12C, BUB1B-PAK6, RAP1A, WNT11, ZEB1, ERBB3, CYLD, RARA, PAK4, NCOR1, GSTM1, COL6A1, ATP6V1G2, SKP2, MAP3K8, MMP3, TP53, ACTN4, TRAF1, NFKBIA, GSTM5, ACTN1, TLR3,
CREBBP, FAS, BMPR2, POLR2A, JUN, MAPK7, COL4A2, IFNAR2, INSR, GNGT2, ITGAV, RALA, TCIRG1, NXF3, KITLG, LYN, SDC1, ETS1, GNAO1, UBB, LAMA5, ATP6V1E1, PPP2R1B, PAK6, HLA-DRB4,
ITGA11, CCR5, EGF, RNASEL, FGF10, STAT4, PER2, CDC20, NTF3, FCGR3B, JMJD7-PLA2G4B, SOCS3, PRKCG, WNT10B, HK2, ITGB2, IGF1, MAPK1, BIRC2, CRK, HLA-DOA, ATF4, HLA-DOB, HLA-DQB1, ITGAM,
NCOA3, MAX, GNB3, ARRB1, PRKACB, RPN1, PXN, PRKACA, CALML5, RBX1, IL1R2, EIF2AK2, NFKB1, MEF2C, TNXA, TEK, JUP, RXRB, RIPK2, PSMC1, BTRC, GSK3B, FGF7, VCAM1, PLA2G4A,
CXCL6, IKBKB, HLA-DRB5, VDAC3, PPP3CA, PPP1CB, PIK3R5, HLA-DRA, LAMA4, LTA, BAX, CDC42, CCNB3, C5, CREB3, PIK3CG, IFIT1, MGST3, CXCL1, MAN1A2, ARPC5L, CCNB1, FLT3, HES1, WNT2,
HLA-DQA1, NRAS, IL15, PPP1R12A, ITGB5, FGF2, PPP2R2B, ADCY2, HMOX1, GADD45G, RPS6KA3, PLCB4, RXRA, IL10RA, CREB1, EIF4EBP1, VEGFA, CDKN1A, TGFBR2, JAK3, ATF2, SHC2, CAV1, PLCB2, FGF1,
ATG12, CTSK, PARD6A, PRKCB, DVL3, SELE, BCL2A1, DNM1L, MITF, PDGFA, IKBKG, CDH1, TRAF4, RARB, HLA-DQA2, IL2RG, WNT9A, GSTT2B, FASLG, MAP2K7, CPT1B, PPP1R12B, FGFR1, RPS6, NOD1,
FCGR3A, FLT3LG, GNB2, ITPR2, FOS, PLA2G4B, ITGA4, CSF2, CDC26, SERPINE1, FN1, PPP2R3A, EIF2AK1, TH, PLCG2, JAK1, PRKCA, ITGB7, COL9A3, HEY1, GNGT1, ADCY6, GNG11, ACACB, JAK2,
PLAU, HEYL, THBS3, WNT10A, NTRK2, OAS3, PIK3CD, NFKBIB, YWHAH, MMP1, PTK2, G6PC3, MAP3K14, ATP6AP1, SPP1, AXIN1, BDNF, PIK3R3, SQSTM1, ARAF, IL3RA, MAPK14, NQO1, WNT3A, COL1A1,
HLA-DRB1, ESR2, CCNE2, IL2RA, RELN, PPP2CA, PCK2, EFNA4, NTRK1, SOS1, STAT3, ATP6V1B1, SLC2A4, PYGM, IL2RB, SLC2A1, TYK2, ATP6V1G1, ATP6V0B, IL12B, PDGFRA, IL18, CXCR4, USP7, PRKAB1,
TLR9, LAMC2, AKT3, SEC13, GNA13, PRKCE, ATP6V1B2, AXIN2, IBSP, RBL2, AKT2, UBE3A, IL2, ADCY3, CDKN2B, GABARAP, FOXO1, WAS, CEBPB, PRKAG1, SP1, BIRC3, NOTCH2
